Organism: Caenorhabditis elegans
Source: WormEnrichr library GO Biological Process 2018
Set type: genes annotated to a Gene Ontology biological process

Genes (25):
- nkb-2 (Sodium/potassium-transporting ATPase subunit beta)
- nkb-1 (Sodium/potassium-transporting ATPase subunit beta-1)
- catp-2 (Cation-transporting P-type ATPase N-terminal domain-containing protein)
- catp-8 (putative manganese-transporting ATPase catp-8)
- catp-3 (Cation-transporting P-type ATPase N-terminal domain-containing protein)
- catp-4 (Sodium/potassium-transporting ATPase subunit alpha)
- pmr-1 (Calcium-transporting ATPase)
- ncx-4 (Sodium/calcium exchanger membrane region domain-containing protein)
- nkb-3 (Sodium/potassium-transporting ATPase subunit beta;putative sodium/potassium-transporting ATPase subunit beta-3)
- mca-1 (Plasma membrane calcium-transporting ATPase mca-1)
- catp-1 (Cation-transporting P-type ATPase N-terminal domain-containing protein)
- T07A9.12 (uncharacterized protein)
- F30F8.9 (Letm1 RBD domain-containing protein)
- catp-6 (Cation-transporting ATPase 13A3;Cation-transporting P-type ATPase N-terminal domain-containing protein;putative cation-transporting ATPase catp-6)
- letm-1 (Mitochondrial proton/calcium exchanger protein)
- spe-41 (Transient receptor ion channel domain-containing protein)
- catp-5 (Cation-transporting ATPase;Cation-transporting ATPase catp-5)
- eat-6 (Sodium/potassium-transporting ATPase subunit alpha)
- pdfr-1 (Calcitonin receptor-like protein 1)
- stim-1 (Stromal interaction molecule 1)
- catp-7 (Cation-transporting ATPase)
- sca-1 (Calcium-transporting ATPase)
- mca-2 (Calcium-transporting ATPase)
- mca-3 (Calcium-transporting ATPase)
- ncx-5 (Sodium/calcium exchanger membrane region domain-containing protein)

Gene set: cellular metal ion homeostasis (GO:0006875)
